Transcription factor: OTX1 (orthodenticle homeobox 1)
Species: Homo sapiens
Database: ChEA3 tissue library, upper GI
Content: genes co-expressed with the factor in samples of this tissue

Co-expressed genes (300):
EMBP1, RP11-142L4.3, RPL23AP91, COP1P1, KCTD9P5, MYO5BP3, RPL12P24, KLF3P1, RP11-351E7.2, HOXC8, P2RX2, RP11-463J7.3, RP11-582E3.4, HMGA1P3, ZNF784, RP11-1109M24.13, PLEKHA8P1, FOXE1, RPS24P13, SNX12, MAGEA8, FCF1P2, PCDHA6, SPATA16, RP11-963H1.1,
RPSAP53, CLBA1, CTD-2649C14.1, MTCO1P53, RP11-777B9.4, SSX13P, RPL3L, AC013267.1, RP11-130L8.3, LRRC74A, SF3A3, GREP1, PTDSS2, OLR1, SALL3, ST13P20, OLIG2, CYP2C8, SOX1, SLC25A12, KB-1396H2.2, NDC1, SLC16A1, HRH1, TWNK,
SLC36A3, HGFAC, TUBBP5, MVB12B, RSPH10B2, RNF113A, RPL4P3, RP1-191J18.65, CATSPERH, ADORA2B, NGEF, DCTPP1, MEOX1, SERPINH1P1, PRR18, PPP1R26, RBM15, ZZZ3, KCNIP2, POLG, RP11-182N22.7, B4GALT2, RHBDD1, SPIRE1, CCDC89,
RP11-468N14.11, MYBL2, LMTK3, BAK1, CDH3, RP4-641G12.4, RBBP8NL, NOXRED1, CROCC2, CCT5, DAP3, TRIP13, AC008065.1, YBX1, CTD-2132N18.3, TUFM, SUPT16H, HOXD11, NRG1, CBS, PCNA, NEK2P4, HCCS, HMX1, MCM7,
VAX2, XRCC6P2, CDC25B, SLC9A3P2, SLC25A5, SSTR5, FAM185A, OCA2, SORD2P, IDH3A, TOMM34, ARL8A, ANLN, EXO5, CHCHD2, RP5-961K14.1, CAV1, KRT9, GJA3, AL109923.1, RP11-989E6.13, MAP3K2, IQCJ-SCHIP1, CKAP5, TEX19,
ZCWPW2, HOXD13, CCDC177, LDHA, SSU72L5, YBX1P2, AL021546.6, C1QL4, ULBP3, YWHAZP2, SLC12A5, IFT22, HOXD12, SURF4, SSU72L2, SIX1, RPL8, SLC25A5P5, TLX1, LHX3, ALX4, PKM, NME6, TIGD3, MTHFD2,
KRT8P14, RP11-734E19.1, CCT6A, POTEF, CCT5P2, SRP9P1, RP11-262H14.5, GEMIN8P4, EIF5A, EGFR, PRNP, ABHD17AP4, HDGF, KLK14, SCD, EIF3EP1, ANXA2P1, KIF4A, RANP1, CRCP, AHCY, HSPE1P3, MYBBP1A, PAX7, MSN,
RP11-146E13.5, DUSP5P1, RP11-244F12.1, PSPHP1, COL17A1, MTX1LP, SLC5A9, CHCHD2P8, KRT74, FAM201B, MSL3B, TPX2, HNRNPA3P12, RANP6, TSSK6, HNRNPA1P8, ACTL8, PFN1, PPIAP9, SLC1A5, CRYBB2, SH2D4A, FIBCD1, RP11-355K23B.1, ST6GALNAC2,
FOXM1, HNRNPA3P10, EPRS1, COG4, RP11-5P18.10, ALG1L6P, XRCC6, GAPDHP58, YWHAG, ACTBP1, RP11-329A14.1, WIZ, RP11-216L13.21, VAV2, NCAPD2, UBQLN4P1, RP11-500M8.7, RP11-540B6.2, SAPCD2, EBNA1BP2, AVEN, HOXC13, WNT3A, HMGA1P8, MCM4,
HTR6, RP11-603B24.2, CEP55, AJUBA, FSCN1, CHCHD2P2, POLD2P1, PLS3, PUF60, XRCC6P5, HOXC10, VOPP1, AC018641.7, DARS2, NANP, GAPDHP38, ISM1, SPANXC, SEPHS2, SMG5, TFDP1, INHA, GAPDHP65, AC097711.1, EIF4A1P7,
KPNA2, CD276, SPANXA1, SPANXA2, KRT8P13, FAM53A, APEX1, DCAF11, PADI3, KLK6, PKMP5, EEF1A1P16, RP11-183G22.1, GCSHP5, KRT18P28, NECAB2, SCDP1, ARPC1A, SNRPFP1, KRT8P36, POTEKP, NPM1P8, ATP1B4, FAM86FP, PLK1,
YWHAZP4, AC078899.1, GAPDHP69, RP11-571M6.15, TSSK5P, KLK9, OR2AG2, C11orf97, TUBB4B, RP11-447H19.1, GTF2IP5, CD19, PDIA3, RAB11FIP5, OR7E162P, DEPDC1, GRHL2, HSPD1P5, PRPS1P2, SENP3, CTC-308K20.3, KRT8P48, RP11-61N20.3, RTN4R, HNRNPA1P28
